Organism: Homo sapiens
Source: DSigDB
Evidence: PubChem bioassay activity

Targets (6):
- NFE2L2 (NFE2 like bZIP transcription factor 2): Ratio Potency (uM) 9.93148 uM; Potency 11.8823 uM; Ratio Potency (uM) 12.3472 uM; Potency 17.2289 uM
- HCRTR1 (hypocretin receptor 1)
- AHR (aryl hydrocarbon receptor): Potency 19.3312 uM
- AR (androgen receptor): Potency 48.5577 uM
- TDP1 (tyrosyl-DNA phosphodiesterase 1): Potency 2.9093 uM; Potency 3.2643 uM; Potency 6.6838 uM; Potency 14.9631 uM
- CYP19A1 (cytochrome P450 family 19 subfamily A member 1): Potency 61.1306 uM

Compound: nitrofurazone
